Organism: Homo sapiens
Source: GTRD 20.06 (part 2 of 5)
Method: at least one ChIP-seq meta-cluster of the factor in the promoter, -1000 to +100 bp from the transcription start site

Bound genes, continued:
SNX6, ELOVL6, KIFC1, ZNF717, RPL6, PSMD3, MT-ND6, RPL17, ENSG00000273734, GUCY1A2, APOOL, RAD51AP1, CDPF1, KLF11, DNAJC27-AS1, EHBP1, ENSG00000261439, DARS1-AS1, ENSG00000254678, AL442128.2, TMA7, TMEM134, NAA10, RGS7, STAP2,
USP25, AC087239.1, COMMD4, GATD1, PRAG1, ERCC6L2-AS1, CXCL3, FN3K, PRTG, ENSG00000250938, ZNRF4, RBAK-RBAKDN, CD46P1, ENSG00000267179, AP006287.2, PARD6A, ANKRD37, RAMP1, MUL1, AP3B1, TSSK6, TMEM14C, PTPN11, STYX, HMOX1,
SUPT5H, TDRD3, PHF3, FAM117B, XYLT2, ENSG00000224157, ROMO1, KIDINS220, NCAPD3, ANAPC11, ZER1, ACAA1, RNASEH2A, SNX22, DRAP1, DAXX, MIR3622B, IPO9, SUV39H2, ENSG00000232983, ENTR1, KLHL8, LRRTM3, HSPA7, RTL5,
ARID4B, DUSP10, L3MBTL3, NUDT16, MAP6D1, RBFOX1, ZNF461, C19orf38, DR1, ARID5A, ZNF781, ANAPC1, RANBP2, LINC03143, AC114956.1, FMC1-LUC7L2, HAX1, RHOBTB1, MEGF10, ITFG2-AS1, MT-TK, CEND1, ANKRD11-AS2, KDSR, UXT,
RNU2-63P, TRUB2, RCOR3, UBE2V2, INPP5K, TSKU, TBC1D8, TBCC, WDR73, RASGRF1, TSNAX-DISC1, MBOAT7, LOC124900339, ZNF519, LOC101927702, IL1RAP, TCF4, TLE6, AC246680.1, B4GALNT1, TBC1D31, SSBP3, CDC42EP1, ZSCAN22, MIR4479,
RTF1, COPRS, DUSP3, SREK1, SNX19, MYO19, ENSG00000267228, RBM28, CCNC, HYCC1, MCF2L2, THBS1, DYNLL2-DT, ENSG00000181741, UAP1, DPY19L2, AC009133.2, TECR, HDHD5, MIR4466, ENSG00000270228, CCDC28A, LINC01902, ENSG00000258982, SEC11C,
KDM7A, ENSG00000280247, MUC4, MGC16275, BTRC, GALNT11, GDE1, OAT, UBL7, SNX15, CD2AP, ENSG00000270982, MCM5, GPR108, GAS1, PKD2, MRPL41, E2F6, AC068473.5, TEX30, RPAP1, MAP4, TMPRSS5, ZNF165, SNHG4,
NDUFA6-DT, CYB5A, YIPF2, KNL1, LINC01547, CAPG, KCNK2, ZBTB5, POLR2J4, WFDC3, RAB8B, LINC03014, ENSG00000130703, TMEM115, CASP8AP2, POMGNT2, BAHCC1, HPCAL4, SELENOT, SAP130, MAPKAPK5-AS1, IL7, GABBR1, CCDC93, EXD2,
ACADS, ENSG00000226419, LAMB3, ZNF496, ODC1, B9D2, ENSG00000144785, ADAM19, NPTXR, AC110285.5, YTHDC2, SART3, ALK, RINT1, NFAT5, IMPA1, STXBP5, TSPAN5, MKRN1, PAQR6, ZFYVE28, ALKBH2, ZNF443, XIST, TNKS2,
ADGRL3, BOLA3, ZNF438, AC009133.4, PEX1, LINC01465, REEP2, P3H1, ZNF321P, ZNF181, EBF1, COQ7-DT, PGM5P2, ORC6, SLC6A12, BAZ1A-AS1, HNRNPD, TMEM106C, AC067930.1, SIRT6, CCND1, PRR14, NUP210, FAM86C1P, RAB23,
CDKL1, HNRNPH3, ZNF669, CD180, ENSG00000257252, RAD52, GATM, VPS29, ZFPL1, AP3S2, VAMP7, CENPX, GNG7, CFAP52, MRPL42, CCNQ, ENSG00000279306, SNHG31, ZNF18, SRRM1, RFFL, ARID4A, ITPR2, DNAJB5, SMAD4,
CIAO3, VWCE, PITPNC1, FEM1A, BMPER, ENSG00000245958, MAGEE1, FBXO31, SDCCAG8, ENSG00000226853, DCAF1, MATN1-AS1, ELOF1, GMEB2, AC011481.1, TMEM178A, ATP5F1D, SH3GL1, USP27X-DT, RBL2, GPBP1L1, ZNF276, ACVR1C, MIR100HG, AASDHPPT,
GDI2, CENPS-CORT, ENSG00000248275, NDUFA9, ICMT, FOLH1, AL133396.2, NBPF19, ENSG00000280417, SP7, WDR74, ENSG00000240006, AC040914.1, NTHL1, ROR1, LOC124904613, ADGRG1, IAH1, CTSL, CHST1, SNRPA1-DT, GCFC2, DDB2, ENSG00000279198, VPS72,
GMPPA, MECR, DHX36, TFIP11-DT, ZNF569, WDCP, ZBTB7B, TSLIG3B, AC005540.1, TRPT1, AK1, IRF7, GOSR1, AL390860.1, TRIM47, CTDP1, LOC124906002, TMC7, PCSK7, AC068987.2, ENSG00000169093, KIF14, AL138831.2, HEMK2, GUSBP1,
TSR1, KIF27, SEPTIN2, TBC1D22A, GOLT1B, SLC30A4, ATP6V0E1, NHP2, LOC124903931, FKBP14, ZNF532, MIR99AHG, RABEP2, HDAC3, EPM2AIP1, TIMM9, B4GALT2, KCNAB3, PLAAT3, LCOR, MEIS1, ARFGAP2, CEP76, RNU6-92P, NYAP1,
RTN4, OTUD7B, CEP83, EHHADH, ASB6, MIR210, PPID, HNRNPA0, ENSG00000240063, LHFPL2, CCNI, TMEM255A, CWC22, RXRG, INTS1, CEP55, NME6, Y_RNA, ENSG00000245768, ENSG00000260565, COQ5, VMA22, YTHDF1, DRC8, SF3A2,
KMT5A, FKBP10, RASGEF1B, DDX3X, CRIP2, RTEL1-TNFRSF6B, PHRF1, VKORC1, CRYZ, NOL8, PHKB, TPI1, CATSPERT, TRIM65, ZNF727, SLC25A3, DDX39A, AMPD2, DGKD, PHF14, RNFT1-DT, SNX32, PKNOX2-DT, SDK1, SBK1,
REPIN1, GAN, TMX2-CTNND1, RASSF1, EID2, DPP8, GSTP1, BMP2, AL121820.2, SERINC3, PTDSS2, MRPL20, C15orf61, DIMT1, RBM15B, LY6S-AS1, POLR3A, LOC100422528, Z99774.1, CU104787.1, LRRC8B, UBE2D4, MIR181A2HG, MAP1S, FLCN,
AHR, ROBO3, ZMYND19, LRRC37A5P, SPATA6, NECAP1, PIEZO2, PLK3, ENSG00000278952, ENSG00000231584, IQUB, TCP1, USP33, POLR1A, AL137060.3, KMT2C, CAMK2D, NSDHL, PUF60, CACNA1E, ADSS2, MYOM2, TBCEL, PDE9A, AL583722.1,
LOC100130612, OR7A5, ARHGAP31-AS1, PLAG1, ENSG00000267059, ZNF425, DAAM2, GIPR, MYSM1, AC008572.1, MEGF8, ENSG00000261215, CFDP1, LPCAT3, R3HCC1, ENSG00000234816, BAIAP2-DT, ENSG00000229782, ENSG00000263212, TRADD, IARS2, IARS1, N4BP2, PSMG1, NTSR2,
PRMT5, SNX5, FAAP100, TMEM145, ENSG00000283352, ERICH1, TBC1D12, NRIP1, PIGZ, ADAMTSL3, ZNF419, PTCD1, WNK1, DNAJC3-DT, SECISBP2L, NRM, UNKL, VSX1, CNIH3, TMEM161B-DT, ZNF547, CACNA2D1, SIK3, METTL2B, ENSG00000239969,
AC022509.3, ABT1, ZNF879, HP1BP3, ENSG00000241990, RIMOC1, AC011445.2, RBM8A, CDCA3, C4orf36, ENSG00000166272, SLC4A4, DUS2, EBF4, UBE2A, PUSL1, TMPOP2, ZNF862, F12, ARL15, AC020978.4, LRCH1, ITGB1BP1, ERH, ENSG00000259380,
RBM33, ARL4D, CNTFR, KCTD9, TMEM132D, LENG8, ENSG00000234062, NR4A3, SEH1L, CFAP97, ENSG00000272969, NPIPB2, MIR185, RRAGB, ANK2, SMIM12, AL139120.1, TMEM128, VPS51, RNF150, SCD, DHRS4L2, RPL37, ZMAT3, ATXN2-AS,
SLC25A13, HARBI1, LINC00632, BPGM, ENSG00000260000, AUH, MRPL3, RECQL5, SGMS2, LGALS1, STRIP1, AL672277.1, ZNF236-DT, RFC4, CDC5L, AL354919.2, MRNIP-DT, DHX30, EDEM3, ENSG00000249112, ANXA5, SELENOW, MCM10, MAK16, GGCX,
ENSG00000224579, NFIA-AS2, LINC02846, BAX, Z93241.1, LMTK3, BZW1, ENSG00000257327, CREB3L2, MT-TA, STARD9, LINC01962, SBNO2, PMM1, NFXL1, FUCA2, ZNF649, CA5B, DPF2, OXA1L, COX16, EIF1, AOPEP, CYP2U1-AS1, ENSG00000237004,
KCNQ1OT1, ZNF30, E2F8, PTOV1, DPY19L3-DT, DDX52, CSPP1, PKD1P6, GATAD2A, SPRY2, SPHK2, PRR13, PEX11G, SIKE1, ZNF428, PHACTR3, ZNF23, SESN1, ELOA, LLGL2, MRPL49, ZSCAN5A-AS1, HERC4, FAM218A, DCAF5,
TRIM41, SOCS2, DLG4, MYRIP, SLIT2, HPS1, MRPL55, ENSG00000270484, ZNF526, PDCD2L, DHFR, CTU1, TNRC6A, RPL8, SEPHS1P6, CLASP2, ERBB4, MTMR12, LOC100128079, NUMA1-AS1, CDK2AP1, SNX10-AS1, CFAP65, ENSG00000268133, ENSG00000273084,
METTL25, RPL7L1, ADGRE3, REL, AC138932.2, DEXI, AC064801.1, ENSG00000186301, ZNF432, PPM1J, CDK11B, CYBC1, CDK2AP2, ARMC8, AP1AR, SNORA78, BAHD1, USPL1, NUP58, ZNF264, BCL2L13, HIGD2A, PIGF, DOCK9, THAP4,
NLRP14, IKZF5, ENSG00000255513, LINC01089, H2AZ2, DENND5B-AS1, LPCAT1, SLC25A4, JAM3, PRKCQ-AS1, POPDC1, BMI1, CD55, ALG5, ZDHHC23, H1-2, ZNF652-AS1, AC116036.2, CALD1, NTAN1, TENT4B, ENSG00000279071, METTL14-DT, AC145285.6, LINC03146,
SLC4A7, AC011466.1, MAP3K10, CHCHD6, MAP2K5, C1orf216, GOLGA2, RNF215, FURIN, LINC02356, ZNF142, PAIP1, TIGD2, PPT2-EGFL8, ARF6, ZNF616, ATP6AP1-DT, MEX3A, NFKBIA, PRPF3, KPNA4, ENSG00000233891, AL391262.1, ARHGEF11, IFIT2,
LIPE, POLR3C, PRKAR2B, AL365436.2, LOC124901582, AL162231.2, RNF157, DDAH2, ABCB10, NMRAL1, CLCN3, GMDS-DT, APTX, MST1, PSMG3-AS1, NDC1, TFB1M, SLF2, EFNB2, AC026202.2, EMG1-1, MRPS21, ADAMTS4, THAP7-AS1, MIR5087,
SHF, TTL, PCDHAC1, HBEGF, TSEN54, ASCC1, RAB2B, LOC105370047, ZNF728, FADD, PRKAR2A-AS1, POLQ, TXNDC12, SYTL2, SPATA4, ZFP14, SULF2, AC008686.1, PLEKHB1, BAP1, AC103739.1, WASF1, ABCC5, ERCC6L2, ENSG00000279781,
AC090115.1, CITED2, EIF5B, RBM22, ENSG00000269961, RAB14, GOLGA1, IRAK4, MYO18A, SKOR1-AS1, ENSG00000215146, TTC39A, B4GALT7, LRGUK, AL161772.1, TMEM185A, ENPP3, RNU1-123P, SLC25A19, SPOCK3, RNF216P1, ESCO2, BRPF3, ENSG00000260101, RBM27-POU4F3,
AL162497.1, ADPRH, ENSG00000277502, CSGALNACT1, ZSCAN20, RILP, CREB3L4, SVEP1, ZNF552, CCNL1, TARDBP, ALDH7A1, OSBPL11, SH3RF1, TMSB15B, ZNF559-ZNF177, ZNF417, AL110504.1, TIA1, AGO4, ATP1B3, HERC3, SNHG21, DBF4B, NUP43,
EBAG9, ENSG00000228293, VTA1, TMEM30A-DT, ENSG00000239445, NCOR1, ENSG00000254286, GNPTG, TUBG2, LGR4, ENSG00000256825, ABHD12B, KBTBD8, GLIS3, RAPGEF3, CEP68, ENSG00000235237, ZDHHC11, POLE, QPCTL, AL353803.4, ENSG00000214646, CLSPN, NAB1, XPOTP1,
CARD8, RFX1, MYNN, ENY2, DNAJC1, KIF5B, AP001453.1, LBR, ATAT1, AP003393.1, SNRNP35, LRP6, HAUS4, MAGI2, PSMD11, TANGO6, TRIM69, ZNF396, AL512506.1, ERMP1, GMPS, SIRT1, RPS27A, LCDR, AP005329.3,
MT-ND3, SWT1, LOC101929270, ENSG00000259867, APBB2, PBX1, TESK2, ENSG00000214796, BCCIP, HYKK, MRPL36, LARP1B, PIK3CA-DT, SCRN2, POLR1B, FAM8A1, ACBD3, TRAIP, EIF3E, ATAD1, BBS12, CFL2, NOVA2, METTL27, FN1,
PPP1R36, ZHX1-C8orf76, L3MBTL1, ENSG00000263096, RAB3GAP2, GIT1, NAA80, ZMIZ1, MIMS2, MIR4638, TBC1D13, ZNF8-DT, ENSG00000261832, ETS2, ZNF619, CDKAL1, NEGR1, NIP7, POC1B-GALNT4, DHX33, ZDHHC2, SLIRP-OT1, POMP, BLMH, GATAD1,
SLC75A1, CAPRIN2, ANO10, ZMAT2, TMEM143, MSH2, AC134772.1, ASXL3, ENSG00000249898, OLMALINC, YIPF5, TLE3, ENSG00000268107, ENSG00000271192, CD27-AS1, ZNF773, GPR39, APBA1, ASRGL1, RBM19, FLNC-AS1, Z82244.2, IER3IP1, DEPDC1, FBXL12,
CRABP2, NUAK2, NOC2L, SRSF10, MON1A, SLC7A2, ZXDC, DUSP8, LOC105372165, PAQR8, BRF1, SAXO5, PEX6, PIP4P1, IL4I1, TAX1BP1-AS1, ZNF808, TXNDC16, ENSG00000229931, GPI, CDCA5, SIVA1, PUM1, UQCC2, RAB5IF,
ENSG00000279879, ANKRD13D, DDHD1-DT, COQ8A, PALS1, COP1, AC025048.1, CIDEB, ENSG00000272647, CRNKL1, DCAF12, PRDM10, TOMM40, TXNL4A, SSH3, VWA1, ZBTB8B, RPL4, RBM23, LOC124901037, FBXO28, FLVCR1-DT, C6orf52, ST3GAL1, PLEC,
FBL, DUSP6, ZFAND1, AC087623.2, HCCS, PPP1R13B-DT, KIFAP3, SIRT5, TUSC1, PXK, AC064836.3, PSMD13, ARHGAP44, POLR2J, NCOA7, ANKRD20A5P, NUSAP1, PSMD10, MAP4K4, SLC2A1, AC231533.1, POLD1, CDC40, PHF13, ARL2,
SLC25A25, DMXL1, EIF2B1, PNMA8A, DNAJC21, ELAPOR1, HAGH, FOXM1, BUB3, MCM8, GAK, FAIM2, PIN4, NFYB, DDX49, PXN-AS1, PCTP, LINC02449, TREX2, RDH13, CLCN4, MPDZ, COQ9, POGZ, TTC33,
ST7L, KAT6B, PI4KA, ENSG00000276690, UHRF2, ATG4D, ENSG00000234775, AC026191.1, PARP1, SNRPD1, ZNF776, TET3, ZNF641, PIDD1, PARG, LOC101928053, SOX8, GPR157, ENSG00000267653, ENSG00000269145, MFAP3, PSMG2, SLC26A2, CRYZL1, TMEM256,
IPO5, TNNT1, ENSG00000250349, N4BP1, WDR91, AC090692.1, KCNS3, ZNF880, USP46-DT, SUFU, AP1S3, FAM156A, TRAPPC2B, MIR140, COA6, CARF, THADA, INSM2, CPB2-AS1, KBTBD12, PIK3CA, ENSG00000259827, NPW, AC013726.1, ECH1,
ATP8A2, PLEKHA1, TAOK1, NT5C3A, RHOF, ENSG00000268266, ENSG00000232912, ENSG00000244301, ALG10, CD302, CDK10, PPP4R4, ENSG00000269026, ZNF582-DT, MIR212, CKB, ENSG00000258465, CEP104, UBE4A, ADGRB2, NQO1, PPRC1, FTH1, ENSG00000267325, PTPRD-AS1,
MCAT, ENSG00000227141, AC009570.1, SETBP1-DT, NIT1, SLC30A7, DPYSL2, PIGB, SRF, MXD1, COMMD9, PPP1R3F, SURF6, AL109811.4, SF3B3, ZNF282, CYP51A1-AS1, RWDD2A, ENSG00000234688, ANKRA2, PRCC, PEX12, VANGL2, PIGX, ZNF225-AS1,
SUGT1P3, CHL1, UPK2, DNAJC7, UNC80, PLCB4, PNISR, ENPP2, METTL6, ENSG00000279708, SNRPD2, TRDMT1, ERGIC3, MYCNOS, ZNHIT2, AC100835.1, ST3GAL6, NCOA4, AC022113.1, ABCF3, MARCHF10-AS1, PTPDC1, FANCG, AC008525.2, SUGP1,
ZNF83, IRF2BPL, COQ8B, LMNB2, SLC25A21, ETHE1, H1-10, AC013394.1, IL5RA, NMT2, CYP27A1, MT-TY, AL512310.9, ZNF429, WDR62, SACS, LOC124904544, ENSG00000267120, TOB1-AS1, AP1M1, TPM3P9, ENSG00000227492, AKAP6, MAST3, BRWD1,
ENSG00000267334, CASTOR1, C10orf88, CTBP1-DT, MSH5, TMEM41A, CNOT4, SH3GLB2, NDUFS2, MIR3928, MIR2113HG, SPACA5, IPO7, LAMC1, TWSG1, ENSG00000267436, SENP2, ZNF135, RILPL1, ENSG00000275294, ZNF8, FAM161A, YTHDF3, GADD45A, AL391863.2,
JPT1, ZSCAN12, GLIPR2, PDE1C, DOCK5, GRIA2, ZEB2, ENSG00000269303, RASA3, CHIC2, MIR3196, NUTM2B-AS1, ORC4, SLC33A1, IFT140, SRP72, RAB30, ENSG00000273340, ENSG00000227295, RAB4B, ZNF341-AS1, CHDH, USP13, TPGS2, MACROD1,
EPG5, TIGD3, ATP5MF, HECW2, PLCXD1, ACTMAP, STAU1, INO80B-WBP1, C1orf174, KDM8, PPP1R14B-AS1, ENSG00000227036, VPS37B, RNF220, TRIM16, C1orf167, FABP5P3, ENSG00000225386, ENSG00000267268, NSMAF, C9orf72, NDUFAF8, RPL17-C18orf32, ROSSALIND, DENND4A,
RALB, PRKX, ENSG00000272888, CEP41, LINC02288, SLC4A8, SLC37A4, DARS2, ARL6IP1, AC142472.1, RHEBL1, EBP, ZBTB35, ASNS, HIPK1, HAUS1, MRO, MCCC1, LRRC8C-DT, SLC61A1, SNORD49A, ZNF770, DOCK7-DT, MRPL27, SPIRE2,
PDE6B, PPARGC1B, MAN1B1-DT, MIR4300HG, AFG2A, ARHGAP26, UBB, ENSG00000276958, ASB7, RIOX2, COMMD5, LINC01322, ZBTB47, DENND11, FOXK2, EP300-AS1, PIK3R4, SFI1, SHISA2, AL031432.3, AC018552.3, ENSG00000182057, LDB1, PPP2R3B, CBR1,
RNH1, ATG13, ZBTB37, MINDY3, CMC4, SCN1B, SNHG3, ENSG00000270604, AC092634.4, AGBL5, TBC1D9B, PLEKHO2, LENG9, AACS, C3orf38, ENSG00000279455, MIR6090, SKIC3, ZSWIM9, NEURL4, RRAGA, HDLBP, ENSG00000213297, PGPEP1, DMXL2,
LDHB, RBFA, H2AZ2-DT, ENSG00000263917, NIBAN3, FERMT1, GPBP1, MYLIP, PRP4K, DYNC1LI2, PAAF1, WSB2, TDRP, DCTN2, SLC38A1, TOMM7, PLEKHA3, CIRSR, TMEM69, LRRC47, AMER1, TAOK3, FAAP20, ACACA, CHD1L,
CCDC32, ATP5MF-PTCD1, CROCCP3, BBS9, AC016556.1, LRPPRC, CTR9, KCNK3, MT-CO1, TMEM151A, ZNF180, MKRN3, ZEB1, RECK, TOP1, ENSG00000228274, MAML2, PNPO, EFHB, SDAD1P1, MAZ, MARK1, NEIL1, WDFY3, TSEN2,
KDM4D, ARFGAP1, CBLN2, ZNF565, ENSG00000277602, SLC11A2, ENSG00000269054, RAB37, ENSG00000236156, KCNAB1, TOR1B, ABHD14A, MPV17, MIR548AW, RAB11FIP5, ETV1, APC, ENSG00000273674, CPLX2, AC022364.1, CD200, NDUFB1, PAQR3, ENSG00000279422, KANSL1,
LIAS, NTRK1, UGGT2, POLR1H, ENSG00000206417, LRRC45, FLT3LG, TMEM39B, ACACB, CBLN1, PTK6, OPALIN, CDK5RAP2, MRPS2, LINC02168, STEEP1, MEIG1, FAUP4, TRIP12, LLPH, PIGQ, EGR2, GRIK5, ZSCAN18, LZTS3,
ZNF790, EPDR1, TRIM4, XPO7, RADIL, MSL3, RASA1, CMTM4, DNM1, TNFAIP1, SNRPG, ZSCAN26, RASL11B, SUSD4, C3orf62, MIR5091, AC012485.1, ENSG00000163602, DCAF13, TRAPPC5, SEMA5A, RFX7, DLL1, ACO2, KMT2A,
MED18, NOAZFP, AC003102.1, ZC3H12A, ATXN2, RAMAC, STAG3, NUDT1, ENSG00000282682, FAM32A, PHYHIP, PARS2, TDRKH, DIPK2A, RPL37A-DT, PTPMT1, KLHL27, AC004908.2, DPM3, PISD, FAM76B, PIAS4, PHB1, C19orf81, BAZ1A,
YIPF1, REC8, ZNF324B, CEBPZ, DRC9, ENSG00000265451, TFCP2, CFAP57, FRAT1, PQBP1, AC104417.2, ENSG00000177418, ADSS1, ENSG00000145075, TSTD2, EPHA4, ENSG00000272721, TERF1, ATXN1, DBI, HDAC5, RPL13P5, TICAM2, RNA5SP492, TNKS,
ERG28, TIGD7, ENSG00000231154, PRND, ENSG00000272921, CAPN12, LINC00240, PHETA1, CRYL1, BORCS7, ENSG00000232098, SLC44A3, AC019257.2, NEBL, RGS16, AP2A1, ZC3H11A, LYAR, ENSG00000242953, LOC124903629, SMC4, HEMK1, ENSG00000230658, HLTF-AS1, CACNA1G,
S100B, EMG1, SRSF3, POM121, CCNJL, CUL9, TRPV2, NVL, ACOT2, TBCB, RPS6KA2-IT1, CCDC178, KLHL35, YKT6, MINDY1, ENSG00000226445, ZDHHC9, SIPA1, KMT2E, LINC01600, PRKN, RSU1, SYNCRIP, H3-3B, AC099811.5,
KDELR2, GTF3C2, SRSF1, MIIP, ENSG00000233547, DEPP1, MIR9-1HG, BBS10, TMEM223, ACTR2, ENSG00000223935, MIR3180-4, ARFRP1, PA2G4, IFRD1, P2RX4, KIF3C, YTHDF2, MRPL28, ENSG00000253618, FEN1, GRM8, RNF121, TMC6, AC109322.1,
C18orf32, RASGEF1C, RNF139, GDPGP1, SMARCC1, ADAM17, LOC124907725, CCNL2, ZNF391, UBA6-DT, SARM1, RABGGTA, CABCOCO1, SLTM, COG1, PAM, MIR4999, ULK4, RPL10A, BCL6, EHF, AP004609.3, CARHSP1, SH3BP1, FBH1,
ENSG00000231799, ENSG00000233639, OSBPL6, BARD1, ZDHHC6, TXLNG, AL390816.2, CFL1, MARCKSL1, RERE, OPHN1, ENSG00000165121, ERVK3-1, OSBPL9, KCNQ1DN, TUBGCP3, MIR9-3HG, SDC2, PLRG1, DTNA, MAMLD1, ENKUR, SAP30BP, MT1A, SAR1B,
ENSG00000256028, MAN1B1, SAYSD1, PPP1R35-AS1, ENSG00000248925, NKX2-2, ENSG00000260774, GEMIN4, HCN3, ENSG00000215154, ZNF16, CTSA, AC019254.2, AL512604.3, ZNF718, INTS8, CFAP298, DAPK3, SLC66A2, RNF4, AC079305.3, TSEN34, RPL35, GPCPD1, PHF8,
RASAL1, ENSG00000255104, ENSG00000253390, CENPI, RBM45, ETNK1-DT, CROT, COPS7A, SMCO4, COMTD1, PKNOX1, ENSG00000272894, PROCA1, HTR5A, WDR5B-DT, DENND2B, MINPP1, SKIC8, ITGAV, KREMEN1, SLC25A51, CYB5R4, MPC2, PRSS54, NDUFB9,
NEK4P2, ZNF408, FBXO34-AS1, ACTN4, MYBPHL, TMEM14B, USP31, MRPS7, ZNF804A, RMC1, LOC124902477, RBM34, NRL, FGF14-AS2, NUDT16L1, NDUFA11, TSR2, SPOCK2, VEGFA, UBE2S, CTNNBL1, TADA2A, SERPINB8, SPATS2L, MSRA,
PROSER3, GNAO1-DT, C10orf62, CNN3, ZNF628, AC005324.5, CALCOCO2, ABITRAM, ORMDL3, PJA1, AGTRAP, FARS2, ZNF267, UBE2F, TRAF7, NANS, SEPTIN9, MARCHF8, USP39, AURKA, DAP3, RBM4B, SEMA3C, MMS19, ENSG00000258086,
REXO1, RNF31, RNU6-605P, DDX10, RANBP9, PRMT9, TBC1D22B, MIR1302-3, CAPN15, DNAJC13, DCXR, MED14, MIR96, HYCC2, PTBP2, STK35, RN7SKP276, COG6, TRMT10B, UXS1, DNAJA2-DT, IL6, USP3-AS1, ENSG00000267239, DUSP13B,
ENSG00000258384, ZBTB2, SH2D7, RABL2B, MICAL2, DAB1, ZMYND15, ANKRD13C, OLFML3, SLC6A6, DYNLRB1, MSTO1, RPL41, IGF2R, LRP1B, SMPD4, B4GALT4, AL121944.1, RECQL4, SAMD15, AC211476.2, RNF41, RNA5SP21, SPATA7, C4orf46,
ENSG00000186184, PRKAR2A, MSANTD4, NKIRAS1, MAX, DUSP2, SPRING1, CLK2, THTPA, RNF149, AL137009.1, ZNF785, MUC1, ENSG00000242759, AC004803.1, ATP2C2, AL359711.2, D2HGDH, KLHL26, ENSG00000259088, ENSG00000260608, SMARCD3, FLNA, TAF6L, IGHMBP2,
DMGDH, POLM, RPA2, KIRREL3, SEC23B, BHLHE41, PLEKHA8, MRPL57, LOC100288637, HLX, EIF2S1, DIXDC1, HSPH1, DCLRE1C, MAN2C1, SPATA24, LINC02633, MYH9-DT, TAF5L, PDCD7, CERK, MKS1, CHMP1B, LACC1, PTPN1,
CALR3, ENSG00000266950, ODAD4, MOSPD2, CTCFL, AL136307.1, SCO2, MDM4, SACM1L, AL161729.2, ENSG00000232065, ENTPD7, SDCBP2, TSLIG1, ZNF17, PUS7, ZBTB10, CLDN12, ZNF252P-AS1, SGK3, UST, AL592494.2, HM13-IT1, ENSG00000280302, ZBTB49,
ELN, PPP3CA, FETUB, EPHX2, PMS2, AC009061.1, CHSY1, KLK6, DOT1L, LINC01778, SMARCAL1, ZNF217, ENSG00000235501, SAP30L, RECQL, ZEB1-AS1, SMIM2-AS1, BCL2L12, AL590787.1, NMNAT1, CENPBD1P, MBNL1-AS1, AARS2, CDH11, GFUS,
ENSG00000281721, REXO5, TAF1D, SMC1A, FBXL14, GLI4, PRKAA1, ZNF667-AS1, C1QTNF6, AMD1, PPFIA2, GTF2H2C, ABCE1, DCP1A, CXXC4-AS1, LINC00471, AC242426.2, AL034428.1, ANKRD23, PRR14L, ENSG00000279742, FAR2P2, C21orf58, ZNF875, ENSG00000283580,
FBXO21, GSTO1, ZBTB33, ZMPSTE24, CCNG1, BSCL2, OTUD1, HNRNPA1, SLC23A2, MIR3180-5, PCBD2, ATG2A, PPP3CB, DPH2, UNC79, ECT2, H2BC4, BCL10, LYPLA1, UBE2R2, TEDC2-AS1, WDR89, MIDN, EMC1-AS1, TMEM263-DT,
WEE1, GOLM1, C6orf47, CXADR, ENSG00000225675, TCF12, KLF4, AD000671.3, FAM86C2P, BCL2L1, NCOA2, ZNF528-AS1, ELP6, NTMT1, CERS4, DAGLA, TBP, AOC1, ENSG00000250692, GPR158, CASP7, BACH2, NME1-NME2, MIR548AL, AASS,
GALK2, RCAN2-DT, TOGARAM1, SRP14-DT, SOX2-OT, C10orf143, FBXO30, ETNK1, BCAN-AS2, AF129408.1, AL121987.1, TSC22D1, MNS1, XRN2, ATXN3, AC007834.1, SENP8, DCTD, ATP5F1B, OPA3, IBA57, ENSG00000224616, COX20, CDC37, ENSG00000263709,
PAK4, KEAP1, ATP10D, PTS, PLEKHG2, IL17D, KAZALD1-DT, AC091965.1, SLC16A7, SNORD26, GREB1L-DT, ZNF574, MCC, ENSG00000255198, AC007250.1, SCAF4, PRXL2B, TEPSIN, LINC01134, RCN3, GABPB2, AOX2P, NLGN2, EIF1AY, DHX34,
FDX1, USP3, NUAK1, ENSG00000254481, GOLGA3, SF3A3, PEX5, TMOD2, MAP2K4, TM4SF19-AS1, VPS36, KCNB1, ACTG1P19, RPL14, THSD4, ESCO1, HDAC1, GSN, GGT7, HNRNPLL, PKM, RPS3, ZSCAN16-AS1, ENSG00000279764, BTG3,
USF2, PPIL2, WIPI2, GNB2, VPS26A, LPCAT4, ZNF678, SHLD3, TERC, KLF16, RAB5A, TWF2, NORAD, MPG, ENSG00000260455, AP1S1, ZFP2, TMEM242, COMMD2, CYTH2, PLAGL2, RCAN3, DCPH1, INSM1, ENSG00000260742,
ENSG00000272752, CENPC, MED13, COG3, DCTN4, WFDC2, MZF1, RPS11, DENND4B, DDHD2, MAPK6-DT, MTMR4, IGF1R, AC023389.1, SLC35F5, MACROD2, ENSG00000248121, ENSG00000256591, COG5, CORO6, AC114488.3, LMO1, GPR176-DT, AC073957.1, ZFP69,
SNX14, NCK1, AC022001.3, BMP7, AFG3L1P, FBXO24, LOC105373418, MAGI2-AS3, ENSG00000245281, SEC14L1, ENSG00000120341, TUBG1, HIPK1-AS1, DAG1, HSD11B1L, ASF1B, NME1, LARGE1, PIGS, TFE3, ENSG00000268173, RUVBL2, TRAPPC4, AL162311.3, ENO3,
NREP, ZNF138, LOC100505942, ATP5PB, ALG1L9P, ANAPC10, TMEM80, CDH23, ZBTB16, ZNF354C, RBM26, LIN7C, ENSG00000271099, ENSG00000272931, GTPBP8, RNF181, ZNF649-AS1, AL133346.1, SPAG1, RPN1, FAF1, POLG-DT, CETN3, TSPYL2, CNNM2,
ENSG00000267322, NDUFAF4, ENSG00000283515, LAYN, RUNX1T1, MATN2, KIF3B, ZNF829, MTRR, PABPC5-AS1, TMEM237, MLH1, ZNF891, RBMXL1, NOL12, CFAP184, SACK1D, CSNK2B, ENSG00000248235, ZCCHC4, NECTIN1, FRS2, WBP2, UBA2, PBX3,
LRRIQ3, ELOVL7, LOC100422399, MIR3936HG, RAB3GAP1, EFS, CLCN2, DNAJC28, ILF3, NR2C2, ATOX1, PRANCR, CAV1, ENSG00000282827, TRIM24, GHET1, SNORD15A, RAD51C, ZNF850, MAEA, SLC25A23, KSR1, MT-ATP8, TMEM123, TBL2,
AC079305.1, TRUB1, KYAT3, ANO8, LPGAT1, GLUD1P2, RB1-DT, KCTD17, STPG2, SLITRK2, KIF21B, COPS3, AC004825.2, ALG14, ZNRF3, ADH5, IFT80, MND1, C9orf163, GTF2I, DDX6, HSPBAP1, CSMD1, WDR70, BBS1,
LRRC4B, AC034206.1, MPI, AC008734.2, ENSG00000258288, NRARP, WAS, TYW5, NF2, HARS2, CEP15, RBMX2, SUGP2, DDX59-AS1, TMEM8B, CCT6P3, CDKN2AIP, ENSG00000266202, KIF13A, ENSG00000215838, HHIP, VXN, ZNF646, EAPP, MAP1A,
ZNF160, IER5, PKDCC, ERCC5, EPAS1, KLHL28, MID1IP1, OCLN, RETREG2, TTC17, PSMC5, ZNF627, DYRK3-AS1, AL139099.4, AC120498.9, SEC1P, FAM50B, ZBTB12, OSBPL5, NIBAN2, ZFAS1, EAF2, PARP3, EID1, QRSL1,
ENSG00000258253, LAMTOR5, UBE2E3, CHAF1A, NRF1, ENSG00000272259, TAB2, SMAP2, ACSF3, MRPL38, AP001160.2, SRD5A3, CEP162, CEP83-DT, TKT, ENSG00000246889, SNORA57, BRAP, DNASE1, FAM204A, LOC124900430, ENSG00000259031, HJV, PCOTH, MTG2,
TIMMDC1, ENSG00000282527, MMP24OS, PPARD, ARHGAP28, RNF145, RPP30, CCND3, METTL5, GCK, CDC27, CAPZB, ST3GAL2, DDO, USP30, CORO7, SRSF9, SKA1, LARP6, DLST, SEPSECS, DDX11, TRMT11, C6orf120, METTL1,
RUSC1, MT-TE, MIR4500HG, CLTCL1, ENSG00000171570, EIF3K, BYSL, MEG3, ZNF625, MYLK, ALG9, DCLRE1A, PRMT3, ARAP2, TIMM10, TCTA, TCOF1, ENSG00000258256, PET100, SCAANT1, MAP7, FNBP1, FANCM, ENSG00000215790, ZNF286A,
PDCD6IPP2, SAMD4B, COG8, SPTBN4, C14orf93, HSPE1, ZNF521, BLOC1S5, AMOTL2, DNMT3A, EXOC5, ASAP3, LOC100271832, ZNF93, GATAD2B, ENSG00000112541, RAB5B, ENSG00000264668, LINC02593, COPS8, AC005523.1, ZNF594, SMIM10L2B, ENSG00000259984, TTPAL,
ENSG00000259319, FKTN, ENSG00000228548, PPME1, EN2, TBC1D2, SNX30-DT, ZNF500, SLC30A9, HIVEP3, OTUD4, ENSG00000283151, TPK1, NELFCD, SNTB2, LINC01299, NBPF9, PRORP, DNAH17, POLR2H, RNU6-1105P, TRMT10C, POLR2J3-UPK3BL2, AC112220.2, GLYCTK,
INTS6, AC006026.3, EEF1G, NDUFA3, ENSG00000272145, FRMD8, ANKHD1-DT, ZYG11B, PDIA2, RPS6KA4, FAM13A, SRCIN1, GLRX3, AC104564.3, SEC23IP, UBE2M, EMC6, ENSG00000229388, ENSG00000267314, SELENOM, LINC01409, ZMYM5, ZNF585B, TMEM116, PTPN4,
ARRB2, POLRMT, TRPC1, TRAM2-AS1, TNKS2-DT, STAT3, B9D1, PEX7, ENSG00000151327, LARGE1-AS1, ENSG00000267280, MCM3, ZDHHC17, SLC9A9, AC016257.1, PLOD1, PMVK, LINC00320, IL12A-AS1, TIMP2, ZNF592, UPF3B, AP3B2, AGPS, RPL35A,
MAPKBP1, KANSL3, SERF2, G2E3, ATAD5, TTLL5, DEF8, PRR12, HTATIP2, ASB16-AS1, DSE, MT1M, NUDT18, URM1, ATXN7L3B, LPCAT2, C6orf136, AMZ2P1, QSOX2, RELA, SETD2, TLNRD1, MOAP1, ZNF382, PPP1R15B,
CREBZF, TMED10, AC019131.1, KPNA2, NFATC2IP, TSACC, UGP2, SLC66A1, GALNT2, PPTC7, C17orf67, IFT46, RNF34, ENSG00000260081, AGFG2, B2M, THSD7A, ZNF219, DYNC2I1, SH2B3, ADIPOR1, OBI1, CNR1, METTL13, SCN2A,
AP000350.5, CCDC146, AC025262.1, PDHA1, LOC730668, TBXA2R, TGDS, ZFAT, FSIP1, TTC14, OTUD7A, ZNRF1, CEP350, ARL2-SNX15, STMN4, MIR7155, RGMA, AC015712.1, CHRAC1, C2, SMAD9, TBC1D14, WASHC5, RBFOX2, ZNF514,
CTDNEP1, CBX7, SLC25A6, ENSG00000269547, LAMTOR5-AS1, ZNF674-AS1, MAP1LC3A, PDXP-DT, TRPV3, TAFA5, LRRC4, GPR37L1, MANSC1, ZNF423, ARK2N, TMEM260, LINC00652, TMEM164, DHX38, BMPR1A, B4GAT1-DT, MED4, CDC42BPG, ERCC4, USP42,
CALM1, NPM3, ENSG00000255507, ENSG00000243024, KIFC2, NME7, ENSG00000237268, ANXA4, ENSG00000267552, IMMP1L, SPRY4, TENM3, WDR35, ZNF200, HMGB1, LANCL1, LOC105374971, CLNS1A, PBRM1, TMCC1, KLHL40, ZNF444, MTMR1, ATMIN, KCNJ10,
VOPP1, MT-ND4L, YAF2, EIF3H, HOMER1, PIGH, LOC124904880, ENSG00000276074, PLSCR3, NR2C2AP, RPP38-DT, STK3, GPR75, SEC16A, SRSF4, ZNHIT6, RRN3P1, CAMTA2, FLAD1, MRNIP, PGAP1, RNF32, PTPRG-AS1, ENSG00000267827, ENSG00000227838,
ENSG00000224043, SHARPIN, ZNF626, RNF103-CHMP3, EIF3F, RNASET2, TBCK, RNF115, FKBP7, ITPK1, HYI-AS1, LMF2, PCYOX1, LINC01703, IP6K3, USF3, AC015917.2, METAP2, ENSG00000274259, ENSG00000259577, TMEM235, EPB41L5, PCOLCE2, AC068580.1, SLC25A26,
AL133551.1, SPC24, MRPL47, ANKRD53, ENSG00000251161, LINC01229, TTC27, MIR4530, PFKL, STAG3L5P, TOLLIP-DT, DUBR, OSBP, PAG1, SNX33, CLEC4OP, CRAMP1, TCEA2, ENSG00000258186, ENSG00000262660, MCM2, MRPS30, FAM222A, ENSG00000260526, ATXN10,
ZNF839, TJP1, AMN1-AS1, TCF3, ENO2, ATG4C, RABGEF1, SPCS3, KLF3, CNP, MPO, EZH1, ENSG00000267905, RTL10, DDIAS, DDX56, TBC1D23, HRAS, ELOVL5, ENSG00000253549, GLT8D2, ZNF143-AS1, MEMO1, CCDC171, ERICH6-AS1,
KDM4C, AL392046.1, MBD6, GMPR2, LYPLA2, ENSG00000271853, RBL1, RIMS3, SENP5, NEU4, DORIP1, SEPTIN10, AC009961.1, CEMIP2, EPC2, WASH3P, ADRA1B, HSP90AB1, ZNF546, SEMA4A, ENSG00000237945, NMT1, KHDRBS1, PTK2B, ATF6-DT,
TATDN1, AL359710.1, ANKRD39, PTEN, NXT2, AGK-DT, ENSG00000227946, CERKL, AL138767.1, ZNF844, AL392172.1, APPL1, KCNAB2, MYCN, LTA4H, OSBPL7, ENSG00000283299, PSD3-AS1, HEATR5A, MGAT2, RPS18, ENSG00000237451, AP003306.2, FMR1, SLC2A4,
FAM168A, NEMP1, MRC2, ARG2, AHI1-DT, SSH2, ZNF774, MYL6, B4GALT3, MOK, ZBBX, PICALM, TAF15, KLHL24, GARIN5A, GNAZ, EIF4ENIF1, LRRD1, UBE2Q2P1, FMR1-AS1, AC022778.1, AC009163.6, FBXL19, TILRLS, LRSAM1,
RAB9A, ENSG00000282199, MVK, UBA3, GAL3ST1, SNRPA, CNOT6L, TAFA2, ENSG00000234177, EIF3A, ENSG00000237879, MINK1, ENSG00000231920, CUEDC2, KIAA2013P1, FAM174B, PRADC1, NAT9, DNAJC3, PGRMC2, RALGAPA2, MXD3, CEP85, FAM120A, ATPAF2,
KIF6, TUBB2A, CCDC9B, SMARCA5, NHLRC3, PCGF2, TRIB2, CEP128, AKIRIN1, DUS4L, THAP9, ENSG00000256966, PHTF1, XPO1, DRAM1, INKA2, MT-TW, AC079949.2, RNF11, WASF3, MBOAT1, DPY19L4, HTATSF1, GTPBP1, FOXO1,
ENSG00000223635, NKIRAS2, VRK3, SORBS3, ZBTB22, KLC4, NUP35, DNAJC25, ERCC3, SNHG17, ANKRD2, LRRC37A6P, TMCO1, SUN2, VPS8, P4HA1, KPNA6, EIF2B2, ZNF614, RNASEK-C17orf49, PYGO2, GBA1, SPSB3, ELOA-AS1, NDUFS8,
ENHO, ENSG00000260657, SNHG32, ZNF148, AL353604.1, RTCB, SRPRA, MIX23, PHF20, ANKRD42-DT, PHF23, AC015912.3, NANOS3, ZC3H10, ENSG00000272896, NIM1K, AC015849.2, IFI16, ENSG00000115239, ADPRS, MRPS17, SUPT20H, MYADM, MAP3K13, ZNF639,
AGPS-DT, SUCLA2, CAB39L, RAB22A, AFF4-DT, TMX1, UBTD2, MRPL21, SGPP1, TMEM97, ENSG00000255663, SCN8A, JSRP1, ADCY3, ENSG00000236200, WDR77, PRKCZ, GGA1, MSI1, PABIR2, SCN4B, TYW2, IKBKB, RPL23AP5, ZNF768,
PER2, IGLVV-66, ORC2, FGF9, AC009560.1, HOOK3, GFM1, CAD, ZNF71, ACSS3, BAMBI, PACRG-AS1, YY1AP1, ENSG00000206120, HASPIN, TRMU, CYP2R1, CC2D2B, TMEM106B, SENP1, APOL2, RP2, TXNL1, ADAM10, LINC03013,
TENM4, TRIB1, ENSG00000263809, ST20-MTHFS, PPIL3, ABCB9, SYNE2, CBLL1, KAT7, DCAF16, DMRT2, Z93930.2, PIGN, TMEM39A, FAM228B, CIBAR1-DT, UBR5, TGOLN2, SPCS1, DNAI7, TRIM13, ENSG00000261459, MCM4, PCSK2, STMN3

Factor: OLIG2 (oligodendrocyte transcription factor 2)
